Organism: Homo sapiens
Source: Enrichr library DisGeNET
Set type: genes associated with a disease
Resource: https://www.disgenet.org

Genes (36):
- PRPH2 (peripherin 2)
- MCDR1
- RP1L1 (RP1 like 1)
- PRPH (peripherin)
- IMPG2 (interphotoreceptor matrix proteoglycan 2)
- SYCE1 (synaptonemal complex central element protein 1)
- CDH3 (cadherin 3)
- TIMP3 (TIMP metallopeptidase inhibitor 3)
- ALDH3A2 (aldehyde dehydrogenase 3 family member A2)
- BBS5 (Bardet-Biedl syndrome 5)
- ELOVL4 (ELOVL fatty acid elongase 4)
- GUCA2A (guanylate cyclase activator 2A)
- BEST1 (bestrophin 1)
- CRX (cone-rod homeobox)
- EGF (epidermal growth factor)
- CTNNA1 (catenin alpha 1)
- GUCA1A (guanylate cyclase activator 1A)
- SLC19A1 (solute carrier family 19 member 1)
- MT-TK (mitochondrially encoded tRNA lysine)
- RDH5 (retinol dehydrogenase 5)
- IMPG1 (interphotoreceptor matrix proteoglycan 1)
- ATXN7 (ataxin 7)
- COL18A1 (collagen type XVIII alpha 1 chain)
- MT-TL1 (mitochondrially encoded tRNA leucine 1 (UUA/G))
- ROM1 (retinal outer segment membrane protein 1)
- MT-TE (mitochondrially encoded tRNA glutamic acid)
- CRB1 (crumbs cell polarity complex component 1)
- EFEMP1 (EGF-like fibulin extracellular matrix protein 1)
- CHST6 (carbohydrate sulfotransferase 6)
- ABCA4 (ATP binding cassette subfamily A member 4)
- RPE (ribulose-5-phosphate-3-epimerase)
- PROM1 (prominin 1)
- ECM1 (extracellular matrix protein 1)
- TST (thiosulfate sulfurtransferase)
- MFSD8 (major facilitator superfamily domain containing 8)
- ATF6 (activating transcription factor 6)

Set: Macular dystrophy
